abnormality of the metaphyses
Homo sapiens, Harmonizome dataset HPO Gene-Disease Associations

An abnormality of one or more metaphysis, i.e., of the somewhat wider portion of a long bone that is adjacent to the epiphyseal growth plate and grows during childhood. (Human Phenotype Ontology, HP_0000944)

Link: http://compbio.charite.de/hpoweb/showterm?id=HP:0000944
Set type: phenotype
Association: gene-phenotype associations by mapping disease genes to disease phenotypes
Measurement: association by data aggregation

Genes (130):
IL7R, VDR, ACP5, EIF2AK3, MATN3, CTNS, KIF22, SH3PXD2B, CLCN7, FAM111A, PTH1R, CYP27B1, PLEKHM1, B3GAT3, LEMD3, PDGFRB, ERCC1, NOTCH3, NSD1, HDAC6, RAG2, ABCC9, TBXAS1, TRIP11, PTPN11,
LPIN2, ACSL4, CLCN5, DYNC2I2, WDR19, RNU4ATAC, FGFR3, ADA, XYLT1, MMP14, GLB1, PCNT, CTC1, CUL7, CCN6, FLNA, TCIRG1, OBSL1, EZH2, TRPV4, PAPSS2, DYM, ARSB, SLC17A5, SKI,
SETBP1, GNPTAB, AMMECR1, MMP13, CASR, EXT2, BMPR1B, SLC39A13, DCLRE1C, INPPL1, LIFR, KCNJ8, IFT80, NPR2, IDH2, IFT122, PITX1, TGFB1, ANKH, LBR, GJA1, SLC34A3, FBN1, CHD7, KCNE5,
DDR2, SLC35D1, ATP7A, SBDS, TNFSF11, SHOX, TTC21B, PHEX, GALNS, HSPG2, PTDSS1, IFT140, PORCN, CCDC8, LRP5, SLC26A2, ALPL, SMAD4, TFAP2A, CYP2R1, PEX7, IFT43, NR5A1, OCRL, CDKN1C,
IFT172, COL10A1, SLC29A3, DYNC2H1, CANT1, EXT1, PCYT1A, COL11A1, RAG1, B3GALT6, LIG4, NEK1, WDR35, GPX4, MMP2, COMP, SNX10, COL2A1, RUNX2, MMP9, GPC6, ACVR1, ANTXR1, AMER1, RMRP,
IL2RG, TMEM165, COL11A2, IDH1, DYNC2I1
